# pantothenate transmembrane transport

Organism: Gallus gallus
Source: Gene Ontology annotations
Aspect: biological process
Evidence codes: IBA biological aspect of ancestor; IEA electronic annotation

The process in which pantothenate is transported across a membrane. Pantothenate is the anion of pantothenic acid, the amide of beta-alanine and pantoic acid; it is a B complex vitamin that is a constituent of coenzyme A and is distributed ubiquitously in foods.

Genes annotated directly (1):
- SLC5A6 (solute carrier family 5 member 6): involved in, IBA; IEA

Identifier: GO:0015887
Synonyms: pantothenate membrane transport; pantothenate transport; vitamin B5 transport
Parent terms: is a monocarboxylic acid transport; is a vitamin transmembrane transport; is a modified amino acid transport; is a carboxylic acid transmembrane transport
